Disease: proteasome-associated autoinflammatory syndrome 1
Species: Homo sapiens
Database: GenCC gene-disease validity submissions
Identifier: MONDO:0054698

Genes (1):
- PSMB8 (proteasome 20S subunit beta 8): moderate (autosomal recessive, Ambry Genetics); strong (autosomal recessive, Labcorp Genetics (formerly Invitae)) PMID:21129723 PMID:21953331; definitive (autosomal recessive, G2P) PMID:21129723 PMID:21852578; strong (autosomal recessive, PanelApp Australia) PMID:21129723 PMID:21852578
